# bleeding disorder, platelet-type, 24

Organism: Homo sapiens
Source: GenCC gene-disease validity submissions

Genes (1):
- ITGB3 (integrin subunit beta 3): moderate (autosomal dominant, Ambry Genetics); definitive (autosomal dominant, ClinGen) PMID:6213621 PMID:6460044; strong (autosomal dominant, Labcorp Genetics (formerly Invitae)) PMID:19336737 PMID:23253071

Identifier: MONDO:0030996
